ZNF449 (zinc finger protein 449)
Homo sapiens, ChEA3 tissue library, adipose

Content: genes co-expressed with the factor in samples of this tissue

Co-expressed genes (300):
NR2C1, TIA1, MFSD8, TRMT13, PCMTD2, ZDHHC17, ZRANB2, CGGBP1, FBXO3, SEPSECS, CEP57, ZNF84, USPL1, RNF146, CD46, SRSF11, ATG14, TUBE1, GABPA, DCUN1D4, ZNF224, ANAPC4, SNRNP48, WSB1, ARGLU1,
PPP4R1L, TTC14, METTL14, SF3B1, FBXL3, FAR1, TMEM168, PLEKHF2, CREBZF, CEP120, SLC25A36, RP11-488L18.4, VAMP4, LIG4, ZNF25, ORMDL1, ABCA11P, CTSO, PHF10, CCNT2, CCDC39, IMPG1, CCDC82, UFL1, ZNF10,
IKZF5, TBC1D15, FHIP2A, ZMAT1, BNIP2, TTC33, UBXN4, ZBTB14, FYRD1, POLI, CASD1, PCMTD1, PRKAA1, SACM1L, C11orf58, CCDC14, DYNC1LI2, LRRCC1, SKAP2, CREBL2, AC069282.6, PPWD1, LEPROT, TTC32, SERINC1,
UBL3, CD164, TARBP1, ANKRD49, CLK1, NEK3, THOC1, TMEM167B, ZNF700, THAP12, CRBN, ZNF182, RABL3, CRYGS, SLU7, ERCC5, LRRC39, ZBTB26, ZMYND11, FCHO2, ZNF83, RBM26, PAXBP1, OXR1, CEP44,
RIMKLB, MDFIC, LUC7L2, RWDD3, PCNP, RP11-278C7.1, NEK7, LUC7L3, ZDHHC6, ZNF204P, PRP4K, FANCL, HBP1, RIOK3, ZBTB1, ENPP4, SEPTIN10, ZBTB33, ZNF24, CEBPG, SLC25A27, GOLGA8N, CMPK1, PDCD6IP, ZNF540,
NR1D2, RYK, IQCB1, SEPTIN2, ZMYM6, FAM8A1, LRRC40, UBA5, PNISR, TRAPPC6B, GATAD1, RP11-835E18.4, NUDT12, RNF170, MTF2, ZSCAN9, MEAF6, NHLRC3, ODR4, EXOSC9, EXOC1, RFXAP, METTL4, UPF3B, BDH2,
TENT2, DDX17, MORF4L1, PJVK, DMTF1, BTN2A3P, USP12, TLCD4-RWDD3, KRCC1, RCOR3, MSL3, RNPC3, TSNAX, CCDC68, AP1S2, ZNF33A, HMGB1, SPIN1, CLDND1, RHOBTB1, PLSCR4, BMI1, SAXO6, SMARCE1, OSBPL9,
ETAA1, SAP30L, ARL15, HNMT, STX7, CSDE1, GOLGA8J, BCAP29, LIMA1, DDX42, TAF9B, SGCB, LPAR6, CBR4, N4BP2L1, CCDC191, LMBRD1, ADGRL4, EOGT, RCBTB1, ZNF682, RAB33B, EMC2, CALCOCO2, SPIN3,
PRKAR1A, DPY19L2P1, RHOQ, CPSF6, SREK1IP1, MYSM1, IRAK4, SCML1, SENP6, SELENOP, DORIP1, GNRH1, MBTD1, ANKRD29, TM9SF3, HARS2, TSPAN12, SENP7, DPP8, GORAB, MARCHF7, TSN, PRPF38B, FAM107B, CARD8,
ZNF441, JRKL, FPGT, POLR3F, ANGEL2, SLC35A1, FMO4, SRSF8, ETNK1, ANKRD10, CCDC50, UGP2, CMTR2, ZNF577, SH3YL1, ZDHHC21, DYNLT3, PAFAH1B1, DDHD2, AC016577.1, RNF13, KLHL14, CHURC1, FGFR1OP2, UACA,
NAB1, DNAJB14, RASA2, ABCA5, HNRNPH1, HSDL1, CAPZA2, SS18L1, MTERF2, ZNF326, TDP2, FYTTD1, GPBP1, LBR, OTUD6B, ZFAND1, SYCP2, WDR48, UBA2, MAGOH2P, ZC3H7A, AGO4, RBM3, FRA10AC1, TMX3,
PRPF39, DPY19L2, KRR1, PEX1, SLC35B3, LANCL1, RNF141, RCBTB2, U2SURP, ARHGAP19, STX16, PDE6C, ATF2, EFCAB14, RP11-468E2.1, THUMPD1, HSD17B11, ZC3H11A, ANKRA2, OSTM1, TRIM60P18, TP53INP1, EXOC5, CCDC112, ERMARD
